Cell type: CD14+ CD1c+ dendritic cell, Anogenital tract
Species: Homo sapiens
Database: CellMarker 2.0
Papers: Human Dendritic Cell Subsets, Ontogeny, and Impact on HIV Infection. Frontiers in immunology 2019 (PMID 31156637)
Tissue: Anogenital tract
Condition: normal

Marker genes (5):
- CD14 (CD14 molecule): review (PMID 31156637)
- CD1C (CD1c molecule): review (PMID 31156637)
- CD209 (CD209 molecule): reported as DC-SIGN; review (PMID 31156637)
- HLA-DR: review (PMID 31156637)
- ITGAX (integrin subunit alpha X): review (PMID 31156637)
